# ZFYVE27

Organism: Homo sapiens
Source: Harmonizome dataset Pathway Commons Protein-Protein Interactions
Set type: interacting protein
Association: protein-protein associations from low-throughput or high-throughput protein-protein interaction data
Measurement: association by data aggregation

zinc finger, FYVE domain containing 27. This gene encodes a protein with several transmembrane domains, a Rab11-binding domain and a lipid-binding FYVE finger domain. The encoded protein appears to promote neurite formation. A mutation in this gene has been reported to be associated with hereditary spastic paraplegia, however the pathogenicity of the mutation, which may simply represent a polymorphism, is unclear. [provided by RefSeq, Mar 2010] (NCBI Entrez Gene Database, 118813)

Genes (10):
VAPB, RAB11A, PXN, CCT3, NRF1, CCT4, APP, FKBP8, VAPA, CCT5

Link: http://www.ncbi.nlm.nih.gov/gene/118813
